Miosis Disorder
Homo sapiens, Enrichr library GeDiPNet 2023

Set type: genes associated with a disease
Resource: http://gedipnet.bicnirrh.res.in/

Genes (12):
DNMBP COL4A2 PHYH AP3D1 DDC STIM1 PEX7 ADCYAP1 CHRDL1 ORAI1 SIX6 HHAT
